Transcription factor: Foxn4 (forkhead box N4)
Species: Mus musculus
Database: TFLink, small-scale evidence

Targets (1):
- Dll4 (delta like canonical Notch ligand 4): inferred by curator [TRRUST]; PMID 24257627, 29087512
